LHX6 (LIM homeobox 6)
Homo sapiens, ChEA3 tissue library, pancreas

Content: genes co-expressed with the factor in samples of this tissue

Co-expressed genes (300):
RASSF3, CCL14, KLRC4-KLRK1, NR5A1, CLECL1, AC079325.6, PHOSPHO1, C19orf38, GZMA, S1PR5, ERG, GZMH, LILRA1, NKG7, C1orf115, FABP4, FGFBP2, STK4, SASH3, CEACAM21, KLRB1, LILRA4, GVINP1, TBC1D31, GZMB,
MEOX2, TNMD, IGKV2-30, FNBP1, GIMAP6, FAM107A, NFATC1, PIK3R5, AC013264.1, TBX21, ZNF831, NME8, TRAK2, GIMAP5, ABI3, RP11-686D22.10, GAB3, GYPA, THEMIS, CD244, P2RY13, SIGLEC9, SIGLEC17P, PREX2, TRIM10,
MCTP1, CX3CR1, CD2, RP11-582E3.4, KLF1, FCGR3A, PIK3CG, RBP7, GIMAP2, ZEB1, FAM78A, SPTA1, TRAT1, SNX20, HSPA12B, GIMAP1, ARHGEF6, GIMAP8, PIK3CD, DOCK2, GOLGA8O, GYPC, RASGRP4, STK17B, IL16,
STK10, ADGRE1, IGKV1D-33, CLEC10A, SKAP1, TRAC, HCK, UBASH3A, H2BC14, BCL11B, GIMAP4, CCR5, EVI2B, CD5L, NCR3, LCP2, IKZF1, CA1, GIMAP7, ADGRE3, CLEC2B, AIF1, IRF8, ARHGAP25, ZNF366,
FASLG, TNF, APBB1IP, FHDC1, C17orf67, RFLNB, CALHM6, GPR174, ZNF75A, BCL6B, RCSD1, MATK, FLI1, PRF1, TMEM71, NRN1, NHSL2, ZEB2, PPP1R16B, IPCEF1, BCL2A1, MYO1G, H4C6, NIN, SEPTIN6,
SLA, NCKAP1L, SH2D1A, TRGV9, LSP1, MEF2C, CD34, H2AC14, ANP32B, IGKV2D-29, H2AC8, RASSF2, GNGT2, ALAS2, GNLY, CD48, FYB1, PTPN22, CST7, CYTIP, TYROBP, PYHIN1, AL078584.1, PVRIG, IFIT1B,
ANO2, CD52, RBL1, TRGV5P, FCRL6, OR2W3, H4C13, SIGLEC7, CDYL, DOCK8, C1orf162, PLEK, NAP1L1, FTH1P22, DOK2, TFEC, CD247, XXBAC-BCX360G3.2, XXBAC-BPG554J19.2, MPEG1, CASP1, H2AC16, MED28P3, TAGAP, CD3E,
PDE6G, RP11-206L10.8, PRKCQ, PALMD, EOMES, SP140, HBM, H2AC20, SPECC1, ICAM3, MORC3, AHSP, IL2RB, LCP1, ZCCHC7, P2RY8, HBB, CD28, PIP4K2A, SH2D2A, CRYBB1, OMD, KIR2DL3, AKNA, IGHV4-34,
EPB42, TRGV8, ARRB2, CLEC3B, MYO1F, RIPOR2, GIPC3, PAGE2B, FGR, NFATC2, RGS19, BCL2, BIN2, MBNL3, CYRIA, TRAF3IP3, ERBIN, TIPE2, CCDC69, SNCA, HBG2, RAB8A, XXBAC-BPG541D20.6, NINJ2, FLACC1,
MEFV, HCLS1, MOB3A, STYX, STX11, DTHD1, WIPF1, WAS, RASA3, RP4-641G12.3, PTPRC, TOMM20P2, PTPRCAP, KLRC3, IGLV1-47, BTBD6P1, ARHGDIB, RP11-474G23.1, SPI1, CTB-133G6.1, FOXB2, AOAH, PRKCB, APOL3, RELL1,
AC005086.3, LYN, PILRA, IRAK3, NHERF2, EAF2, CRLF3, TPO, HBD, RP11-849F2.7, STAP1, RBM38, HBA2, H1-3, CCZ1B, GAPT, LAIR2, CEACAM3, FAM13B, GYPB, CD53, TASL, SCLT1, RP11-686D22.7, SLAMF6,
DNASE1L3, SH2D3C, TRGC1, KIR2DP1, GPSM3, H3C11, EPB41, H2BC7, MYL4, MSX2P1, STRN, JAML, TRGC2, BCL2L2-PABPN1, IRF4, YBX3, TRIM58, APOBEC3G, DOK3, PRKCH, RHOH, RP11-632K20.7, DCAF12, NCF1B, CRTAM
